combined oxidative phosphorylation deficiency 26
Mus musculus, Alliance of Genome Resources disease annotations

A combined oxidative phosphorylation deficiency that has material basis in homozygous or compound heterozygous mutation in the TRMT5 gene on chromosome 14q23.1.

Identifier: DOID:0111490
Synonyms: COMBINED OXIDATIVE PHOSPHORYLATION DEFECT TYPE 26; COXPD26; peripheral neuropathy with variable spasticity, exercise intolerance, and developmental delay; PNSED; TRMT5-RELATED CONDITION
Parent terms: is a autosomal recessive disease; is a combined oxidative phosphorylation deficiency
Evidence codes: IEA electronic annotation

Associated genes (1):
- Trmt5 (TRM5 tRNA methyltransferase 5): implicated via orthology, IEA based on TRMT5 (Hsa)
